Organism: Xenopus tropicalis
Source: Gene Ontology annotations
Aspect: biological process
Evidence codes: IBA biological aspect of ancestor; IEA electronic annotation

Genes annotated directly (3):
- acly (ATP citrate lyase): acts upstream of or within, IEA
- acnat1 (acyl-coenzyme A amino acid N-acyltransferase 1 gene 1): acts upstream of or within, IEA
- mlycd (malonyl-CoA decarboxylase): acts upstream of or within, IEA

Genes annotated directly: acts upstream of or within, IEA | involved in, IBA (9):
baat, LOC100497580, LOC100496940, LOC100497260, acot8, LOC100497423, LOC100498625, acot2, LOC100497738

Genes annotated directly: involved in, IBA (6):
LOC100488333 acot9 acot7 acsm3 LOC116408197 acot11

Further genes annotated to more specific terms (33):
acaca, acacb, acot12, acsl1, acsl3, acsl4, acsl5, acsl6, acss1, acss2, acss2.2, dbt, dlat, elovl1, elovl3, elovl4, elovl5, elovl6, elovl7, far1, fitm2, gcdh, hmgcs1, mcee, mmut,
mvd, mvk, pdha1, pdhb, pdhx, pmvk, sucla2, suclg2

GO term: acyl-CoA metabolic process
The chemical reactions and pathways involving acyl-CoA, any derivative of coenzyme A in which the sulfhydryl group is in thiolester linkage with an acyl group.
Identifier: GO:0006637
Synonyms: acyl-CoA metabolism
Parent terms: is a nucleoside phosphate metabolic process; is a sulfur compound metabolic process; is a purine-containing compound metabolic process
Child terms with annotated genes: acetyl-CoA metabolic process (14); succinyl-CoA metabolic process (2); fatty-acyl-CoA metabolic process (16); L-methylmalonyl-CoA metabolic process (1); acyl-CoA biosynthetic process (21); malonyl-CoA metabolic process (3)
